Organism: Homo sapiens
Source: Enrichr library Virus-Host PPI P-HIPSTer 2020
Set type: human proteins that interact, or are predicted to interact, with a virus or viral protein
Resource: http://phipster.org/

Genes (93):
- CHRFAM7A (CHRNA7 (exons 5-10) and FAM7A (exons A-E) fusion)
- RBL1 (RB transcriptional corepressor like 1)
- TPM3 (tropomyosin 3)
- GABRG2 (gamma-aminobutyric acid type A receptor subunit gamma2)
- GABRB1 (gamma-aminobutyric acid type A receptor subunit beta1)
- EZR (ezrin)
- IGSF8 (immunoglobulin superfamily member 8)
- ATM (ATM serine/threonine kinase)
- CHRNA2 (cholinergic receptor nicotinic alpha 2 subunit)
- TPM4 (tropomyosin 4)
- FN1 (fibronectin 1)
- PILRB (paired immunoglobin like type 2 receptor beta)
- PTK2 (protein tyrosine kinase 2)
- ACTN4 (actinin alpha 4)
- YWHAE (tyrosine 3-monooxygenase/tryptophan 5-monooxygenase activation protein epsilon)
- RAD23B (RAD23 nucleotide excision repair protein B)
- HTR3A (5-hydroxytryptamine receptor 3A)
- HAPLN1 (hyaluronan and proteoglycan link protein 1)
- CHRNA1 (cholinergic receptor nicotinic alpha 1 subunit)
- BRCA1 (BRCA1 DNA repair associated)
- CTNNB1 (catenin beta 1)
- CUL1 (cullin 1)
- CHRNB3 (cholinergic receptor nicotinic beta 3 subunit)
- TTN (titin)
- SUMO2 (small ubiquitin like modifier 2)
- SYNCRIP (synaptotagmin binding cytoplasmic RNA interacting protein)
- CHRNA3 (cholinergic receptor nicotinic alpha 3 subunit)
- ARHGEF4 (Rho guanine nucleotide exchange factor 4)
- MSN (moesin)
- FTH1 (ferritin heavy chain 1)
- PIK3R1 (phosphoinositide-3-kinase regulatory subunit 1)
- SPTBN1 (spectrin beta, non-erythrocytic 1)
- BAG3 (BAG cochaperone 3)
- PPP1CB (protein phosphatase 1 catalytic subunit beta)
- VARS1 (valyl-tRNA synthetase 1)
- LRPAP1 (LDL receptor related protein associated protein 1)
- RB1 (RB transcriptional corepressor 1)
- VSTM2B (V-set and transmembrane domain containing 2B)
- PEX5L (peroxisomal biogenesis factor 5 like)
- STUB1 (STIP1 homology and U-box containing protein 1)
- H2BC21 (H2B clustered histone 21)
- CD101 (CD101 molecule)
- PFDN1 (prefoldin subunit 1)
- RBL2 (RB transcriptional corepressor like 2)
- H3C1 (H3 clustered histone 1)
- ACTC1 (actin alpha cardiac muscle 1)
- TPM1 (tropomyosin 1)
- YWHAH (tyrosine 3-monooxygenase/tryptophan 5-monooxygenase activation protein eta)
- EP300 (EP300 lysine acetyltransferase)
- HSPA8 (heat shock protein family A (Hsp70) member 8)
- VPREB3 (V-set pre-B cell surrogate light chain 3)
- FGA (fibrinogen alpha chain)
- CHRNA7 (cholinergic receptor nicotinic alpha 7 subunit)
- UBD (ubiquitin like modifier D)
- APP (amyloid beta precursor protein)
- ESR1 (estrogen receptor 1)
- PSMD1 (proteasome 26S subunit, non-ATPase 1)
- CENPA (centromere protein A)
- YWHAB (tyrosine 3-monooxygenase/tryptophan 5-monooxygenase activation protein beta)
- CD8A (CD8 subunit alpha)
- H3-4 (H3.4 histone, cluster member)
- STAT1 (signal transducer and activator of transcription 1)
- YWHAZ (tyrosine 3-monooxygenase/tryptophan 5-monooxygenase activation protein zeta)
- GRB2 (growth factor receptor bound protein 2)
- CHRNA4 (cholinergic receptor nicotinic alpha 4 subunit)
- HSPA5 (heat shock protein family A (Hsp70) member 5)
- SFN (stratifin)
- HSPA4 (heat shock protein family A (Hsp70) member 4)
- SPTBN5 (spectrin beta, non-erythrocytic 5)
- ACTB (actin beta)
- CUL3 (cullin 3)
- YWHAQ (tyrosine 3-monooxygenase/tryptophan 5-monooxygenase activation protein theta)
- SQSTM1 (sequestosome 1)
- TRIM28 (tripartite motif containing 28)
- PLS3 (plastin 3)
- MPZL3 (myelin protein zero like 3)
- STAT3 (signal transducer and activator of transcription 3)
- GPA33 (glycoprotein A33)
- ELAVL1 (ELAV like RNA binding protein 1)
- UBC (ubiquitin C)
- HEXIM1 (HEXIM P-TEFb complex subunit 1)
- CD8B (CD8 subunit beta)
- SRC (SRC proto-oncogene, non-receptor tyrosine kinase)
- BAG1 (BAG cochaperone 1)
- CHRNA10 (cholinergic receptor nicotinic alpha 10 subunit)
- KIR3DS1 (killer cell immunoglobulin like receptor, three Ig domains and short cytoplasmic tail 1)
- YWHAG (tyrosine 3-monooxygenase/tryptophan 5-monooxygenase activation protein gamma)
- NPM1 (nucleophosmin 1)
- GLRA2 (glycine receptor alpha 2)
- CHRNB2 (cholinergic receptor nicotinic beta 2 subunit)
- JAML (junction adhesion molecule like)
- CHRNB4 (cholinergic receptor nicotinic beta 4 subunit)
- ACTA1 (actin alpha 1, skeletal muscle)

Gene set: Influenza B virus (B/Memphis/12/97) HA protein
